peptidase activator activity (GO:0016504)
Caenorhabditis elegans, WormEnrichr library GO Molecular Function AutoRIF

Set type: genes linked to the term through PubMed papers that mention both

Genes (17):
ced-9, mdt-15, swm-1, egl-1, wdr-20, sir-2.1, mev-1, hsp-90, ced-4, pal-1, daf-12, try-5, csp-3, usp-46, ced-3, wdr-48, glr-1
